# cadherin binding involved in cell-cell adhesion

Organism: Homo sapiens
Source: Gene Ontology annotations
Aspect: molecular function
Evidence codes: HDA high-throughput direct assay; IBA biological aspect of ancestor; IDA direct assay

Any cadherin binding that occurs as part of the process of cell-cell adhesion.

Genes annotated directly (18):
- PPP1CA (protein phosphatase 1 catalytic subunit alpha): enables, IDA PMID:25468996
- S100A11 (S100 calcium binding protein A11): enables, HDA PMID:25468996
- KRT18 (keratin 18): enables, HDA PMID:25468996
- BAIAP2L1 (BAR/IMD domain containing adaptor protein 2 like 1): enables, HDA PMID:25468996
- TMOD3 (tropomodulin 3): enables, HDA PMID:25468996
- ANXA2 (annexin A2): enables, HDA PMID:25468996
- ANXA1 (annexin A1): enables, HDA PMID:25468996
- RAB10 (RAB10, member RAS oncogene family): enables, HDA PMID:25468996
- EPCAM (epithelial cell adhesion molecule): enables, IBA
- CNN3 (calponin 3): enables, HDA PMID:25468996
- PAK4 (p21 (RAC1) activated kinase 4): enables, HDA PMID:25468996
- CDC42EP1 (CDC42 effector protein 1): enables, HDA PMID:25468996
- BAIAP2 (BAR/IMD domain containing adaptor protein 2): enables, HDA PMID:25468996
- PDLIM5 (PDZ and LIM domain 5): enables, HDA PMID:25468996
- TRIM29 (tripartite motif containing 29): enables, HDA PMID:25468996
- PDLIM1 (PDZ and LIM domain 1): enables, HDA PMID:25468996
- STXBP6 (syntaxin binding protein 6): enables, HDA PMID:25468996
- PKP3 (plakophilin 3): enables, HDA PMID:25468996

Identifier: GO:0098641
Parent terms: is a cadherin binding; is a cell-cell adhesion mediator activity
